AT1G20910 (part 1 of 3)
Arabidopsis thaliana, AGRIS AtRegNet

DAP-seq targets, PMID 27203113 (6551):
AT1G61160, AT4G04310, AT1G34320, AT4G25770, AT3G14517, AT2G07110, AT1G42240, CYP81D6, M17, ESL1, AT2G02830, AT5G39995, AT1G61840, AT4G04077, LUP2, AT1G31319, AT5G45190, AT2G04920, AT5G49130, AT2G27080, ERF38, AT2G44210, AT5G44840, AT5G35250, AHG1,
EMB3108, AT3G29785, AT4G14780, HB40, PARP1, AT4G26910, AT1G47410, GLIP5, MIR405a, AT3G53965, AT3G27150, AT4G08602, UGD2, AT5G29805, AT2G30362, AT3G29460, Cand3, RTV1, AT1G07750, AT3G25597, AT2G30615, AT5G51380, CCB3, AT1G43580, AP2,
AT2G04120, AT2G17460, PUP18, AT1G36300, AT4G03565, AT4G24630, AT2G45750, AT3G44091, AT5G51790, MAKR3, AT5G37320, AT2G23060, AT5G48110, AT3G29410, AT1G52530, AT5G45960, AT1G30920, AT3G28640, AT5G42325, AT2G12540, AT2G03937, COQ3, AT4G20000, AT3G49060, AUL1,
AT3G27570, AT2G40815, AT2G02170, KP1, PHT1;6, ATI2, SK14, AT5G48060, AT5G17233, AT5G57170, CHX6A, TZP, AT4G05250, AT5G40790, AT1G59535, AT1G27580, AT2G25920, DGK3, AGT3, NRT1.5, AT1G02965, AT4G15975, AT2G14285, AT5G15670, PHL1,
AT1G63190, ABAP1, AT5G38590, AT2G44500, AT2G31490, AT3G44000, AT5G11580, ESP, VGDH1, DEL3, AT5G27280, SWEET10, HK1, AT3G03610, PRT6, AT5G43710, AT5G44830, SUC8, AT5G56100, AT4G08345, AT1G32045, DD18, APR3, AT5G53750, AT1G12855,
AT1G69130, AT4G32530, AT3G43205, MIR167a, AT5G45310, AT5G27430, AT1G68250, EMB2753, BGLU29, PDV1, AT2G32450, AT1G56610, SNOR30, PTB1, UEV1D-4, AT2G04515, AUG6, AT1G19025, AT2G40995, AT4G16100, AT3G23550, AT5G49440, AT4G08200, AT1G43195, CIPK13,
AT5G27900, FLA1, AT2G06095, AT1G74120, AT3G11310, AT5G03890, HA3, ACP2, WRKY2, AT2G18770, VLN4, AT4G08580, AT4G04480, AT4G04614, AT4G09625, AT2G41890, AT4G10390, AT3G29618, TSF, AT4G05556, AT4G08280, AT1G02770, AT1G76980, SLY2, CYP79C2,
AT1G51805, AT5G35918, SDG21, AT5G01430, SMT2, XTH28, CPZ, AT2G16250, AT1G23350, AT1G66000, AT5G10130, AT2G16210, CW14, OSB3, AT2G14095, GSTF9, AT1G43300, AT2G06760, AT3G43960, AT4G08850, AT2G31432, AT5G33270, AT2G43160, ADF1, AT4G21920,
AT5G30440, AT4G04745, AT5G38090, UCP5, AT3G20015, AT5G02930, AT2G16385, PK1B, AT2G47360, AT3G42713, LOX1, SCRL17, AT5G27370, AT5G24320, AT5G19350, PUB15, AT5G51105, PP2-B4, AT3G06200, PETC, AT1G21864, AT5G44990, AT5G41420, CESA6, AT4G16165,
YLS7, AT1G62270, AT5G20200, AT3G29470, GSR2, BBX29, AXL, XTH25, AT1G48660, ACR5, AT3G28720, AT3G30145, AT1G54820, AT5G33175, AT5G38000, GSTU6, AT4G37235, AT3G46430, LARP6a, AT5G28927, AT5G47070, AT2G10260, PROPEP3, AT1G80500, AT1G42210,
AT1G40099, AT3G26000, AT1G57775, AT3G18450, ARD4, NAC103, AT4G05594, AT3G11600, AT1G52100, SPL4, SDE3, AT5G25490, AT3G27470, HDG10, XERICO, AT5G19070, AT1G55700, AT3G45275, CIPK17, AGL78, CKA3, AT1G65210, RIPK, PMT1, AT1G28070,
BZIP60, MRU1, AT5G26260, AT4G21300, MPK17, IGMT5, AT1G34330, PLR1, AT2G16410, AT4G01610, AT3G30712, AT2G41000, SWEET11, AT1G77765, AT3G58640, AT5G27705, AT5G41401, AT3G42717, AT1G35183, AT3G01880, AT4G29700, AT1G25520, AT5G35680, AT1G26090, AT2G07780,
AT5G27770, AT4G09950, AT5G48175, AT5G47090, FIP37, AT3G57958, AT4G08645, AT5G46930, AT1G29210, SULTR3;4, WRKY60, MURE, AT1G10150, TBL23, AT3G60940, AT2G19250, AT5G06770, AT5G20880, AT2G31940, SPDS1, SUS1, HOG1, AT1G30260, AT4G27930, AT1G44191,
AT5G35354, AT1G51870, AT3G42350, AT2G40570, CYP51G1, AT2G19100, AT2G04930, AT4G04957, NPSN11, ATS1, AT1G24062, OVA9, CYP79A4P, AT1G52695, AT1G51320, AT2G16505, AT1G23670, AT1G04700, AT5G22100, MLP165, AT3G26511, AT1G50140, AT3G47200, HON5, AT3G61980,
MAKR5, ILR3, AT1G51400, AT3G47550, AT4G24300, HSFC1, AT3G28280, AT4G10530, AT3G11860, TUBG1, AT5G03510, AT2G33707, AT3G60961, AT1G29650, AT1G79100, UBP3, AT5G38570, AT2G11240, PGM2, AT2G28660, AT1G24212, AT1G30350, ARAB-1, AT2G12461, AT1G31940,
MIF3, SKP2B, AT3G33011, AT3G30380, DRP3A, AT5G28295, EMB2217, AT5G41560, FAR8, AT2G15590, VEL1, AT4G36590, ALPHA-VPE, AT5G15080, AT1G53025, AT3G45620, CYP706A7, AT1G66070, ABCB1, AT1G50910, HSF A4A, AT4G07324, AT1G31030, CLASP, MYB20,
AT4G36550, OVA1, Cand2, RAV2, AT1G47910, AT5G03220, AT4G08610, AT1G52825, emb1473, AT3G44160, AT3G05152, AT4G08875, AT4G01960, AT2G19120, ALL1, AT5G20858, DAR4, AT2G04480, AT1G36200, AT4G01090, AT4G13575, PHT1;1, AT5G28300, AT1G19310, AT5G40320,
GT72B1, RNS1, AT3G50520, AT2G34670, ACD11, DEAR2, AT4G09462, CYP71B2, AT5G27606, AT2G10990, AT1G29530, AT5G50350, AT5G27690, AT3G28923, AT5G25422, AT4G08690, WOX8, AT5G28820, AT2G13115, AT2G06930, AT3G30160, AT5G29613, SEX1, AT3G25795, AT2G47320,
UMAMIT35, LBD33, AT1G32420, bZIP43, AT5G52650, AT3G30391, AT3G44950, AT4G09060, AT2G02840, EML1, AT1G24600, CIA2, RMI1, AT5G52450, AT1G51160, EXL3, AT4G07862, AT3G04721, AT3G57160, AT5G38310, NAC001, AT1G37037, AT4G21363, AVA-P2, GATB,
AT1G66010, AT1G43610, AT2G05050, ETR1, AT5G56460, AT5G12260, AT4G19450, AT2G12190, AT1G71320, HDG3, RBL4, AT1G60890, AT4G07336, EXPA19, AT5G05570, CPK15, AT3G57460, APK2B, AT5G01750, AT1G65985, PP2-B6, AT4G12950, AT1G31772, AFP1, BIO1,
AAP7, AT5G51890, AT1G50325, AT3G29580, AT5G36296, AT1G59800, LEJ2, BPS3, AT3G24640, AT1G12938, ABI3, CGLD27, AT1G31540, AT5G35470, AT2G04235, AT3G25950, AT1G64140, BGLU32, PDLP6, AT3G58430, AT4G19160, AT5G48500, AT1G02460, REV1, AT5G22580,
RBP1, NRT1.1, AT2G18370, AT3G15940, AT5G38710, AT1G24220, MIR395c, CLE12, AT5G41761, AT2G11870, AT4G13150, AT5G38100, AT3G60730, AT5G59070, AT4G11430, RAD23D, AT5G18610, AT5G50310, AT4G06632, AT5G28672, AT5G67510, AT2G27520, AT5G35605, AT4G18670, AT5G37475,
AT5G44380, AT3G29515, AT1G51000, AT5G39520, AT4G19940, AT2G05220, AT5G24430, CRF3, CYP702A7P, AT5G01300, AT2G16030, AT1G66320, AT3G52561, AT4G12100, AT4G10190, TPD1, AT2G44410, BRD4, TOM22-V, PKR2, AT4G20450, AT4G37440, MUR4, DCP5-L, CSLB06,
WRKY27, AT2G04700, SWEET8, MEE11, AT1G62510, AT2G30090, AT2G36090, NRS/ER, AT4G26810, AT4G08347, HEMA1, AT5G50801, AT1G68220, AT5G26146, MEE38, AT3G29970, AT2G06303, AT2G13547, AT3G29633, LCR28, ERD2B, AT3G28140, LBD27, LINC1, AT3G51690,
DEG13, AT5G44000, AT4G19190, AT-HSFA5, TET3, ASP4, AHL19, AT1G42705, FRA1, AT5G28790, RXW8, MIR169j, NAT7, AT4G12530, AT2G07180, AFH14, YSL6, AT5G34790, AT1G08220, AT2G04795, AT5G44680, AT1G62695, AT1G72700, SEP2, AT4G26180,
AT2G18850, AT5G09490, AT2G14640, BRG3, AT3G22968, CYP71A15, AT2G42780, CYP79B2, AT1G35510, NIMIN1, AT2G05700, GolS10, HCS1, AT1G54530, AT3G43330, AT2G05914, GCH, TRM18, PAF1, AT5G16660, NHL25, AT1G66852, AT3G42646, AT1G22470, AT5G19880,
AT1G51210, AT1G22060, AT4G30910, AT3G53930, AT3G47980, AT4G08263, AT5G43822, ETL1, AT4G11945, AT5G46530, AT2G32550, AT5G48540, AT5G42910, AT4G39380, HK5, AT2G26680, AT4G08033, AT5G42235, AT2G39360, AT3G28310, AT2G13851, AT4G10050, AT3G10290, AT5G10350, LAX2,
AT1G54880, GSL09, AT4G14403, AT3G54570, AT4G27657, AT1G10300, AT3G11890, PPC2, AT2G18580, AT3G52630, EIF2 ALPHA, AT2G25370, COV1, AT2G42390, AT4G04300, AT1G32160, AT4G25433, AT4G38810, CYP708A1, PLC8, AT5G50290, AT4G13968, AT3G30730, AT3G43722, IRT2,
AT1G60240, FRS10, ILL6, AT5G48570, AT2G03380, UBC29, AT4G09620, AT2G46787, AT4G23090, AT5G28535, RALFL34, AT5G10190, AT1G58060, OFP10, AGP16, AT2G33250, AT4G23080, CYP71B38, AT2G23171, AT2G04395, GRP-3, SIGE, AT1G74680, AT5G17010, AT1G36580,
GK-1, AT3G51100, AT5G21130, AT4G15460, AT5G64880, TT2, AT3G48550, AT2G23680, AT1G66900, LTPG2, AT4G13970, AT3G43580, AT4G29654, AT1G27250, AT5G28919, AT1G60360, AT1G35663, AT3G59590, AT1G05650, AT2G22482, AT3G21690, AT1G24440, PHT4;1, ADF5, AT3G26110,
CXE16, AT4G19400, AT1G36680, AT1G28310, PRORP3, ABCG25, AT4G08490, AT4G22230, AT1G10385, AT3G45245, AT3G13670, STOP1, AT4G08132, NRT2.2, LBD10, HSP81-3, AT1G58590, AT3G52565, PIS1, AT2G47350, IQD27, TH9, AT5G57035, AT2G13690, ATERDJ2B,
AT3G49550, AT3G43833, AT5G28642, GIK, AT5G09560, GRP2, AT3G32195, AT4G02005, AT4G32370, AT5G61290, AT1G43845, AT5G36260, AT1G04445, AT5G56560, AT5G34858, APE2, PEX13, AT1G36650, AT2G31420, ADA2B, AT3G26140, AT1G01115, SADHU5-1, THY-1, PHF1,
MAG1, SCRL16, HCF136, AT2G16881, AT5G48020, AT4G12490, AT4G21060, RHS13, AT1G54460, CYP71B23, AT3G44830, BBD1, AT3G10595, 4CL8, AT1G14590, SAM-2, NAC067, BEE3, AT4G09190, EDA32, RFR1, AT2G23970, AT1G19900, AT5G62510, AT1G12850,
AT1G21925, AT2G17050, AT1G31950, AT5G33200, AT1G79160, AT2G32430, AT2G06822, AT1G51802, XTH32, CBL8, PKS1, FMO GS-OX4, AT5G43410, RVE2, CAM6, AT3G44215, AT4G35080, AT3G23060, GATL7, CCT2, AT1G19200, ABCB19, EMB2656, AT2G05760, AT4G03911,
AT3G29037, AT4G14368, CYCA2;1, EMB1241, AT1G66690, AT5G53830, AT3G03855, AT1G49960, AT2G25910, AT1G22767, AT5G28800, LOX3, COPT2, AT5G54790, FBS1, MAP18, AT5G59770, AT5G38705, AT5G56240, AT1G50660, AT5G53775, AT4G10895, EXO70D1, AT2G14070, AT1G32710,
AT1G66330, VIP5, TSB1, AT4G40050, GLX2-5, AT1G54610, GLA1, AT2G04090, OXP1, NSH5, CUL2, AT1G09010, CYCB1;4, BRG2, AT5G24610, LTI78, AT3G24535, AT4G16530, AT2G04036, AT3G27640, AT1G23074, AT4G01460, PIN6, AT5G42930, AT2G13665,
AT4G08630, BASL, AT5G42567, KAN2, AT2G30230, AT3G17430, AT4G06636, CRT1a, AT1G42980, CYP89A2, AT5G66150, PP2A-4, AT5G63087, PUB8, AT3G29050, NGA4, DEG14, AT2G40760, AT1G12250, AT3G45638, AT4G06642, AT5G14790, ARFB1C, HKT1, AT1G52120,
ARA1, LURP1, AT4G21192, AT1G23340, AT3G05770, AT3G14520, AT4G04630, ARF11, SCPL27, AT5G58400, AT1G42700, GRP17, PMAT1, RPS18C, AT1G55260, AT3G42770, CPN60B, AT3G32389, MED32, AT3G55840, GEM, TRFL10, AT3G28540, TIC, AT4G08230,
ROC2, AT3G23180, SIAR1, AT5G35570, BLOS1, AT5G26150, MIM, AT5G28644, TIM23-3, AT2G19880, AT1G56460, FIE, AT3G11180, AT5G62260, AT1G73130, AT5G10310, AT1G51810, AT2G47150, AT5G51845, AT4G11190, PLA2-ALPHA, ATSYTF, AT2G42340, AT3G24700, AT3G61960,
AT5G62280, AT3G28850, AT5G03880, AT4G12260, AT4G04460, AT5G06350, AT1G61890, AT4G08455, AT3G59650, AT1G16510, QWRF8, AT2G20600, AT1G80870, AT3G28610, BIP2, PAKRP1, PHR2, CYTC-2, AT4G25310, BPA1, AT1G30320, AT4G35690, GPK1, DAG1, AT2G07155,
RFO1, XND1, AT5G56420, AAO3, CEL3, AT1G43667, AT2G14880, bZIP7, AT1G50050, AT4G28703, AT4G14358, AT5G04045, AT1G09510, BCA3, AT2G36950, MBD7, LEC1, AT2G29060, SINAT2, AT1G61667, HAC2, AT3G27329, AT5G34861, AT5G65860, ZFP2,
DMR6, AT2G21235, AT3G16210, AT3G44516, AT4G10490, AT1G05280, AT3G26590, AT1G32760, CYP708A2, AT5G23460, AT4G07810, scpl47, AT5G04010, AT3G45673, AT2G19220, AT5G14230, AT4G05635, AT1G56418, ERF1, NdhU, VOZ2, AT5G55610, AT5G26020, AT2G42550, SPP1,
AT1G49715, ML4, CNGC4, AT5G12400, AT1G49230, AT3G45340, LBD15, TBL15, AT4G34600, HOL1, AT5G28664, GGPS4, AT14A, bHLH34, AT1G44180, AT1G30190, NRB4, LURE1.1, NIR1, AT2G25780, AT1G28120, SAH7, AT3G29720, RR2, AT2G23690,
AT3G27180, AT4G03723, UNE12, AT5G50840, GATA9, FC2, AT5G53900, AT5G49280, AT2G15000, AT5G44360, ZIP6, PERK8, UBC4, LOL1, AT4G02940, FMO GS-OX1, LACS4, AT4G22090, AT3G44820, PAP12, AT2G06370, GLR2.6, AT4G02900, AT5G43150, AT3G43715,
AAP8, AT3G42140, AT1G62950, AT3G60520, AT1G59835, TXR1, AT3G24517, PHT1;2, RLP20, AT4G08028, AT1G35220, AT5G56544, AT1G30282, AT1G71950, AT1G09260, AT1G10770, AT3G04997, AT1G73200, BETA-VPE, AT2G20298, RIC5, AT5G48140, AT2G24230, AHL1, AT2G28625,
AT3G02890, AT3G27610, RHD1, HMGB4, AtLEA4-1, AT4G19950, GR-RBP1, AT5G39960, AT5G13070, AT1G70220, AT1G58040, AT5G39380, AT3G30187, TOPP6, IDD5, AT3G01300, COL4, AT3G33448, AT1G02660, AT4G37950, FER3, DREB26, JAZ8, AT5G62360, SCRL15,
EMB2768, DAW1, AT1G17830, AT2G15670, AT4G08270, PRMT4A, ArRABA1h, SCL14, AT1G26730, AT2G14730, AT5G29020, AT1G70782, FAF3, RGE1, MGH3, MYB50, AT4G10220, NRT2.7, AT3G32047, AT4G13495, ATBET12, FAH2, CSLB03, AT1G37030, AT1G58460,
AT5G28830, WRKY74, AT4G08945, LPR2, AT3G52800, AT1G66880, AT2G16750, AT5G02220, AT5G37250, FMO GS-OX2, LBD37, SHA1, OTS2, AT5G44300, CRR28, AT1G26761, AT4G22900, AT1G33790, AT5G28280, RLP45, AT1G36350, AT3G29791, AT2G03110, SLAH3, APC10,
AT2G40720, AT1G50650, TKI1, CRL, AT2G06550, AT3G46710, AT5G49435, AT1G49050, NDPK3, NPG1, P5CS1, AT4G07840, AT1G49000, AT1G67105, AT1G80470, AT4G15700, AT4G19980, AT1G36070, AT2G22795, AT3G27886, AT4G11170, AT3G30841, UKL4, AT3G29630, AT4G19930,
HA6, AT3G42240, AT3G30843, AT3G62260, AT2G16040, AT1G68110, AT2G27320, TUA6, ATXR2, HIPP20, AT1G18460, BGAL15, KT2, AT1G18010, TPS21, AT1G43320, BGLU1, CLE6, AT5G28285, AT3G27990, AT1G36140, AT5G43040, AT4G32375, TRM23, AT2G09810,
AT5G44250, AT3G02960, AT1G52696, AT5G26220, PEN2, GH9C2, AtS40-3, LCR26, CRU2, AT3G45690, AT3G17030, FLA7, AT2G16290, LACS6, AT1G19000, AT5G37940, AT2G16010, AT3G43850, CYP705A4, AT4G28360, AT5G30490, PUM15, GH9B7, AT2G02600, CYP97B3,
AT2G43800, AT5G35802, HSP70T-2, AT3G04903, AT3G22910, AT5G29015, AT5G06970, AT5G47490, RECQ4B, AT5G27603, ABCF1, AT1G32190, OTP51, AT2G16000, AT3G27027, AT1G29250, CDL1, AT3G29734, AT3G28430, AT5G15700, AT1G52560, AT5G48560, AT1G32920, AT4G09731, AT5G10390,
AT1G36732, AT1G43900, AT3G32040, AT5G55870, VSR3, AT3G22415, IDD14, AT5G19050, AT1G43245, IMS2, AT3G55410, HB16, HMA3, AT2G14980, AT3G54880, AT5G52550, LECRKA4.2, AT3G17550, EMB976, NAC075, AT1G45332, ATE2F2, AT5G39090, AT2G26800, AT1G38185,
AT3G01410, AT4G34560, PLPB, AT1G56660, AT2G07210, AT2G14350, AT1G54050, AT2G23120, AT5G15300, AT1G13470, SUC2, AT3G33145, AT3G43910, AT5G04380, AT3G49710, DEG3, AT3G19895, AT2G05150, AT1G13380, AT4G27400, AT4G08076, AT2G12580, AT5G53010, AT4G37510, PLL4,
MIR867, PMI2, AT5G52890, CDPK9, AT3G11990, AT4G33700, AT1G50670, DGR2, AT2G06040, AT2G40560, H2AXA, AT3G44805, HB34, AT2G11950, HEI10, AT2G10960, AT3G23370, AT5G40830, SMC3, AT4G05030, TPX2, PIMT1, MYB70, AT4G04692, AT4G32000,
AT1G58280, AT5G42146, AT1G63820, TCH2, VLN1, AT4G15080, AT1G51230, AT3G27965, AT3G47530, COPT1, AT3G30213, AT4G24600, AT1G13630, RIC6, NUC-L1, DJ1F, GHS1, AT3G09505, BZIP17, AT3G26935, AT1G13510, AT1G32650, AT5G11090, AT2G16490, AT4G16030,
AT1G70770, AT1G58420, ILL3, AT1G02350, CDC27a, RSR4, TCP12, AT3G55258, AT1G67180, PDE345, EXO70E2, AT3G44780, PP2-A5, AT3G12830, AT5G44010, AT1G52670, AT1G47389, AT3G03580, AT4G04693, AT5G60430, AT2G20010, RABB1a, AT1G31780, AT5G45095, ACT8,
AT4G13680, ERMO2, AT1G62370, AT4G00005, AT1G03960, PUP11, AT2G17680, PEN3, GAMT2, AT1G61260, AT2G06645, PRF1, AT4G15060, AT2G18940, AT5G34840, ELF4-L3, SCRL9, FIP1, AT1G45000, AT1G76600, TOP1BETA, AT3G49650, AT3G10526, AT4G07944, AT3G21710,
KAN, AT3G42450, VHA-A3, AT5G59360, AT3G30122, AT3G61610, VPS60.1, BEL1, AT1G08985, AT2G17723, AT1G67510, WRKY31, AT4G03732, HAC5, ABCA7, AT4G07795, NAC060, AT4G29240, SADHU3-1, AT3G21170, PHB3, RHA1, AT1G74070, THO7, THH1,
AT2G05635, AT1G15060, AT3G52530, AT1G30870, G4, AT2G12083, AT5G28210, AT1G33300, AT2G44940, AT1G33200, AT5G38210, AT5G43670, 4CL3, AT2G21930, AT5G40140, MYB55, AT5MAT, AT2G15630, AR781, AT5G17820, AT4G39810, AT4G19820, AT2G30430, ACBP5, AT4G00390,
AT5G52580, AT1G35560, AtHB23, AT2G20619, FMA, AT2G05420, AT5G21125, AT1G04140, AT5G07820, PLL1, J3, AT3G26445, AT5G63370, AT2G02730, AT4G17790, AT5G65207, FLA12, AT4G08876, GAD2, AT2G13280, AT5G59000, AT1G32172, AT5G27990, AT5G55505, AT3G46570,
PAP11, SCRL10, AT5G51260, AT2G20230, TPS1, AT4G36600, AT4G17210, AT3G01230, FRU, AT2G26730, AT1G75000, AT1G62760, AT1G63640, AT3G15810, ACS7, AT1G20940, AT1G49360, AT2G34123, AT4G04601, AT5G28740, CYP82F1, AT3G43740, WRKY4, AT1G42190, MYB65,
NRPD1A, AT5G37790, NIG, AT1G53250, NIC3, AT3G62988, AT3G27321, FUS12, AT1G32585, AT5G42825, AT3G43710, AT3G15330, AT3G04250, AT5G59613, AT5G40640, AT1G74320, AT1G51085, AT2G11462, AT4G12510, AT5G28823, AT3G42420, AT1G30860, PRA1.G2, AT4G36790, AT4G19970,
AT4G14251, PGGT-I, SCP2, AILP1, MIR156c, AT2G04750, AT2G18162, CKX7, AT5G33393, AT3G52440, AT4G13580, AT1G30784, AT5G36200, AT5G03920, GAMMA-ADAPTIN 1, AT5G27895, DEAR3, AT1G15670, PAL1, MYB43, AT3G18330, AT5G50830, AGL23, CSLD6, TOP6B,
AGO10, AT3G06770, CVP2, AT5G47435, PSK6, AT4G13455, TTL1, AT3G46270, AT3G42570, MEE3, AT3G30460, NdhT, AT5G35688, AT3G32050, FBH2, AT1G02470, AT5G58020, AT2G05670, RAP2.6, AT4G32480, AT4G26630, AT2G10970, AT5G23870, AT4G10780, AT4G06630,
IREG2, AT3G45840, AT1G43666, AT3G24506, AT4G25780, AT3G25910, HFR1, AT2G06235, AT2G05120, GRXS17, AT5G23750, HSP60-2, DFR, AT4G19530, VGT1, AT2G19400, Hsp81.4, GTB1, AT2G24030, AT5G30520, PFS2, UMAMIT12, VIIIA, AT5G37080, LEC2,
AT2G04115, AT1G33607, AT5G29708, AT2G05530, AT5G24210, AT4G37290, AT3G29170, AT5G55040, AT5G35280, IPT5, ICK3, AT5G65480, AT5G28892, AT5G02640, AT1G57790, AGK2, AT3G56720, AT5G51410, AT1G26290, CLC-C, AT4G03820, AT5G44705, AT5G19875, AT1G60970, WRKY59,
AT1G19330, AT1G65940, AT3G50040, AGL48, AT1G43040, AT1G36050, AT2G12325, AT5G37540, AGL96, AT3G44093, AT5G15995, ATSAC1, NIG1, AT3G22150, AT3G45480, AT5G54630, AT4G04150, AT3G15900, AT2G45820, AT5G38790, AT5G62900, AT2G22760, AT5G28660, AT1G43630, ABO3,
AT3G25805, AT1G76880, AT2G02795, AT2G04470, LBD9, AT1G54775, AT5G52330, AT1G59740, AT2G10921, AT4G11020, AT2G06090, AT4G11230, AT2G24748, FAR6, AT1G43940, SNAP30, WOX11, SWEET7, IMPA-5, AT4G15755, ADS4, ACBP6, AT1G35513, AT1G67310, GGT2,
AT5G43620, AT1G55207, AT4G32920, DDF1, AT2G24693, AT5G37150, AT1G12030, AT5G41380, MYB98, LAZ5, GATA13, AT4G03810, AT3G30540, DPA4, AT1G44760, AT3G43623, AT4G15940, AT1G59833, AT5G26290, AT2G16575, CYP705A5, SPL9, GolS1, AT4G05510, NRT1:2,
XYP2, AT3G22980, AT1G73510, CYCD3;3, dNK, TCP11, AT1G49750, AT2G16940, AT2G26230, AT3G57200, AT3G43420, GA2OX7, AT3G20450, AT1G36570, AT5G43065, VPS11, AT1G30945, BGLU40, AT4G18650, AT2G13900, AT4G33110, AT3G14205, NOGC1, AT1G56640, AT5G06050,
AT5G35950, AT3G06840, CAM1, AT5G28712, AT4G08949, AT5G44565, CYP71B37, AT1G61780, GS2, AT1G43835, AT5G57400, AT1G42703, PGLCT, NIP1;2, AT2G07635, NAC093, AT3G30250, AT3G29185, AT5G43190, ORP1D, AT4G32285, PAP7, GLIP3, MYB57, LCR40,
MYC2, AT1G32030, AT5G33390, ZW2, CAM5, PAE1, CYP71A16, AT5G24230, AT2G07042, AT5G42405, AT1G31850, AT5G18450, AT1G07135, AT3G54070, QUA3, FC1, MSRB3, LRL1, AT1G43150, AT4G07869, NST-K1, AT5G42957, AT1G52610, AT3G47140, AT1G66620,
AT5G52055, CID10, RP1, AT1G60110, AT1G33180, AT2G04520, AT2G29040, AT5G45720, ZFP3, AT2G26860, EXT13, XTH2, AT3G17200, AT5G38300, AT2G15270, AT5G28065, AT5G24680, AT2G05750, AT1G13607, PMEPCRA, AT5G38010, AT4G09560, AT1G02320, AT2G28330, AT2G15900,
AT1G02360, AT3G20705, AT5G42150, PPC1, AT1G43765, AT3G25577, MYB2, AT2G22155, AT1G57580, NTMC2T4, AT5G60060, AT3G28780, AT3G18060, AT3G53730, AT2G04495, AT1G47370, AT3G28840, AT5G24260, AT4G33740, AGT, HB23, AT2G28730, PAO2, AT2G15360, AT1G33860,
AT2G25190, AT4G15770, IDD4, AGG3, AT1G30935, AT2G41380, AT2G05020, EMB2744, AT2G18140, AT1G72530, AT1G35570, AT1G35210, MIR168b, AT5G08010, CDF3, UMAMIT19, GDU5, AT4G34690, NCED3, AT3G23650, WPP2, AT1G34250, AT5G04347, AT4G20210, AT1G75970,
AT2G02550, BLH2, AT2G04031, AT3G04500, AT1G66450, AT3G02290, AGL80, LOX4, AT2G07215, EIN4, AT3G27415, WRKY30, AT1G26970, NHD2, AT5G02420, AT5G35356, AT4G34170, AT5G50805, AT5G46900, AT4G22000, AT1G15640, DAF1, IP5PII, AT5G06490, AT5G13210,
FLP, GLP4, AT5G53500, AT4G39820, AT5G25270, AT3G42542, AT2G19460, AT5G19090, ASA2, PKp3, AT5G34849, AT1G48870, AT1G75163, AT3G22270, KRP2, AT4G04985, IAMT1, AT3G12835, AT3G30803, NET1A, ARABIDILLO-1, XIA, AT4G17920, AT5G54220, AT1G31130,
AT1G53950, AT2G18560, AT4G22450, AT3G43546, AT5G64790, ATNTT2, AT3G31915, AT1G37162, AT5G20050, MYB305, AGL46, AT5G40630, ANN6, XGD1, AT4G01328, CDKB2;2, VPS28-1, AT1G29640, AT5G34828, AT4G10170, AT4G09500, MYC3, AT5G05657, bHLH104, SWEET3,
AT2G31050, AT4G03710, AT1G27210, AT3G07670, AT1G31875, WRKY72, AT1G66890, NIP4;1, AT3G57450, BSL3, AT5G24890, CYP71B25, FIM5, AT1G03540, HTA13, GAE6, AT1G23910, AT1G25300, SFP1, AT5G47160, AT3G05165, MPK6, AT5G41580, AT2G22270, AT4G36960,
AT1G52750, AT1G57565, RAP2.9, AT3G24530, SDT, AT1G22850, AT5G35926, AT1G67270, AT3G29032, RLM1, AT1G41870, AGO4, AT1G67328, AT4G06697, AT1G44641, AT5G45450, AT4G19740, OZF2, AT1G57740, AT5G47940, AT3G06410, AT4G09630, NRPB6B, AT4G37180, AT5G09461,
AT1G59675, KNAT6, AT1G28240, AT5G62720, AT5G45276, AT5G37480, AT1G32290, AT3G62000, VAMP727, AT1G42515, AT1G35110, AT1G26330, AT1G66180, AGL54, AT5G39870, FSD1, AT2G25950, AT1G26799, TBL41, AT5G59790, WDL1, AT2G13410, FLA18, AT5G40855, SKP1,
FTM1, AT1G53440, AT4G11900, AT2G36860, RLP46, ABCB27, AT4G32475, RALFL29, AT1G33750, YUC5, AT2G38410, ARF21, AT1G55035, AT2G05025, AT5G18510, AT1G52211, AT3G51057, AT2G01667, PAP8, AT3G46700, AT3G18770, AT4G01980, CNGC14, AT1G50970, AT3G28705,
AT3G25727, AT3G28700, MYB34, AT3G30510, PYL1, AT2G23780, PHO1;H1, AT3G43260, AT2G04580, GLX2-4, AT4G21366, AT2G05632, NRPE3B, AT3G42922, AT1G16180, AT3G42803, AT1G35700, AT5G25000, AT1G67420, AT1G19086, AT4G08134, AT2G12720, AT1G17780, AT5G44390, AT4G12450,
CYP716A2, ICK1, AT5G55560, FAH1, EXT11, PHT2;1, HRS1, AT3G45790, MYB14, AT1G56270, AT5G45275, AT5G28235, G6PD5, AT5G39865, AT2G04790, XTH1, AT1G71970, AT2G10940, AT2G04080, AT5G47900, AGL72, AT1G10180, MED8, AT2G18530, AT1G37120,
AT1G68580, AT1G21080, AT5G11550, AT3G05940, LCR51, AT4G06748, AT5G43420, PSBQ-2, EDA6, SBT5.4, AT5G45850, AT3G14075, RLP53, AT1G79150, AT3G17060, EMB1075, SYP32, AT5G51580, AT1G79630, AT3G29636, AT4G09670, AT1G24530, AT4G23670, AT3G11760, RALFL5,
AT3G31312, FUC95A, TMO6, BPM6, AT2G06541, BLH1, PROT2, RD20, AT2G11851, AT3G32052, UCN, ETO1, DWF4, OZF1, WCRKC2, AT5G25010, AT1G70900, CID12, AT5G44265, AT3G26800, LINC3, AT1G64355, AT5G53710, AT2G04043, FAD6
